Organism: Homo sapiens
Source: ScType database
Tissue: Intestine

Expressed markers (15):
- SH2D1A (SH2 domain containing 1A)
- RP11-553L6.2
- VPREB1 (V-set pre-B cell surrogate light chain 1)
- ICOS (inducible T cell costimulator)
- GZMK (granzyme K)
- RP11-104L21.3
- LTA (lymphotoxin alpha)
- CCR4 (C-C motif chemokine receptor 4)
- TRGC1 (T cell receptor gamma constant 1)
- GZMA (granzyme A)
- TRDC (T cell receptor delta constant)
- RP11-94L15.2
- IL17A (interleukin 17A)
- NCR2 (natural cytotoxicity triggering receptor 2)
- CD247 (CD247 molecule)

Cell type: Lymphoid cells, Intestine
